Organism: Xenopus laevis
Source: Alliance of Genome Resources disease annotations
Evidence codes: IEA electronic annotation

Associated genes (2):
- rasgrp1.S (RAS guanyl releasing protein 1 S homeolog): implicated via orthology, IEA based on RASGRP1 (Hsa)
- rasgrp1.L (RAS guanyl releasing protein 1 L homeolog): implicated via orthology, IEA based on RASGRP1 (Hsa)

Disease: immunodeficiency 64
A T cell, B cell, and NK cell deficiency characterized by variably decreased numbers of T cells, lesser deficiencies of B and NK cells, decreased phosphorylation of the extracellular-signal-regulated serine kinase ERK in T and B cells, and onset in early childhood of recurrent bacterial, viral, and fungal infections that has material basis in homozygous or compound heterozygous mutation in the RASGRP1 gene on chromosome 15q14.
Identifier: DOID:0111980
Synonyms: IMD64; immunodeficiency-64 with lymphoproliferation; RASGRP1-RELATED CONDITION
Parent terms: is a autosomal recessive disease; is a T cell, B cell, and NK cell deficiency
